Factor: SIRT6 (sirtuin 6) (part 3 of 7)
Species: Homo sapiens
Database: GTRD 20.06
Method: at least one ChIP-seq meta-cluster of the factor in the promoter, -1000 to +100 bp from the transcription start site

Bound genes, continued:
POU2F1, JUN, CLASP2, ATP6AP1-DT, TNRC6C-AS1, AC109309.1, ARMC3, BHLHE23, LOC101929657, LRFN2, FAM167A, ARID3A, SULF2, ENSG00000215154, AGPS-DT, HAPSTR1, LIPG, AC021491.1, AHNAK, ENSG00000264527, RNU6-1084P, AL354811.1, SGSM1, AKAP9, ENSG00000272692,
NEK3, HLX, ENSG00000259275, AC134043.2, UBXN10-AS1, LUC7L3, HHEX, PLEKHA8P1, WTAP, CLASP1, NDFIP1, RPL36AP20, ENSG00000268750, AC008875.1, LEPR, ENSG00000253882, XKR4, ENSG00000279588, AC026401.1, EBNA1BP2, PIWIL4, ZNF354B, SLC5A4-AS1, LRP4-AS1, ATP2B4,
DECR2, BICD1, CLPTM1, SNORD26, AC002480.4, PLB1, DGKA, MIR152, TEKTIP1, LRWD1, LENG1, ZNF500, SLC13A5, ZFPL1, CENPN, ENSG00000229582, SERINC5, SHPK, LPAR5, ZNF230, SLIT1, PPEF1, AC009065.1, RHOF, ENSG00000259010,
MIR3185, LTK, ENSG00000231579, DNAJC24, TMPO-AS1, TSPAN3, GABRG3, AC104984.1, EXTL2, LINC01484, TTC28-AS1, EPB41L1, RPL31P22, KCNMB4, SMC4, RPL36A, PRR5L, SLC35F2, NEURL4, CFAP20, XBP1, RPS18P7, PLTP, MIR1302-1, BAP1,
AL390718.1, ALX4, ENSG00000257921, UHMK1, SMIM43, ENSG00000257135, KHDC1-AS1, ENSG00000238287, TMEM151B, NAGA, STC2, SGK2, PPP1CA, KLHL21, CAMK1D, CPSF7, GRN, LINC01635, LRP5, ENSG00000248121, FAM220A, DLC1, SLFNL1, LINC00174, LHX1-DT,
AC093702.1, RN7SL66P, ANKHD1-EIF4EBP3, ZNF480, ENSG00000260403, CPSF1, ACOT2, PRR14L, ATXN7L1, NTRK2, MIR5708, PLPP5, PIAS3, RFK, ENSG00000279473, TTLL12, AL121890.5, SLC25A10, INSL3, SNORD95, AC012615.2, VLDLR, ENSG00000271253, CCDC25, CDC45,
PON2, FAM86HP, DTD2, RAP2B, TMOD4, ENSG00000257303, COPE, BTBD19, ENSG00000240429, ENSG00000251151, UGDH, CT75, LINC01970, ADGRG2, MIR4653, PKN2, KCTD13, NECTIN1-AS1, FER, RPL3L, FGF9, QNG1, LOC100419293, NPM1, NDUFA7,
LINC02506, FAM117A, ADAMTS17, GULP1, TRIAP1, PDE5A, ALMS1-IT1, ENSG00000257327, FAM124A, ENSG00000279543, PPATP1, RAX2, ZNF784, WDR1, RNF225, CCDC180, TENT5A, PDGFRB, ENSG00000253993, EIF5A2, GPR26, GACAT2, SHISA9, FRMD4B, TLCD1,
RNF207, LINC01690, ZC2HC1A, LBHD2, NTPCR, ENSG00000275929, ADAM30, UBE3D, DNAJA2, LOC102723324, OPN5, DDIT4-AS1, CHAF1B, GSTP1, LOC105369147, AC005288.1, RFX4, ENSG00000267740, SKIL, ENSG00000229666, ENTPD5, WWC2-AS1, LGALS8, TAMM41, NEURL2,
TMEM37, HGSNAT, UBE2C, ENSG00000268230, PIGU, HOXD3, ENSG00000270570, PDPR2P, CYP39A1, ENOSF1, AC009487.3, MAP3K12, RSL1D1, IL17D, PWWP3A, PSMD8, HLCS, MASTL, NFIA, ARRDC2, RBM4, IGHMBP2, AHDC1, RNU6-73P, LINC02352,
AC027088.1, TCEANC2, DSEL, SPRYD7, ENSG00000216813, PIK3R5, LPCAT3, C9orf50, SNRK, PIK3R3, BLVRB, AP000753.1, ENSG00000282996, CCNYL1, ZNF510, ELP6, TRPM1, GSE1, C22orf15, ENSG00000230061, LINC01932, ENSG00000213434, AL021707.5, ENSG00000263063, ENSG00000281548,
ENSG00000249774, EXTL1, GFPT1, TGFBRAP1, NAPB, GLT8D1, MMAB, AC087749.2, ATP6V0A1, DVL1, ENSG00000115239, MXRA8, ARHGAP8, RAD54B, ATF3, ENSG00000259144, CORIN-AS1, PEX13, AL645941.3, MIEF1, ADD2, UNKL, VSTM1, RPL34P8, LINC01779,
NUP93-DT, FMNL1-AS1, GNAT2, ZMIZ1-AS1, DCAF7, DNAAF11, OR9G3P, DRC8, AL360091.3, MYL12-AS1, BTF3, LINC02259, DIO3, OSBPL3, MAP4K1, AC010973.2, ENSG00000261730, PLLP, AC087893.2, RNF139, CHST15, LOXL4, SNAI3, AP000879.2, RN7SL693P,
COMMD5, RNU6-1301P, PPP2R5D, RGS3, C3orf38, SLC46A1, MAN2B1, FBXO33, ENSG00000214559, ENSG00000275645, ENSG00000267507, ATP1B1, POLR1H, ENSG00000196096, SLC9A3-OT1, CILK1, ENOPH1, BAX, CSTB, NDUFAF2, ABHD8, NHERF2, ENSG00000235013, ENSG00000179967, CUL2,
FAM222A-AS1, LINC01501, RAB5IF, EYA4, LOC124902477, C2orf48, CAD, MIR3928, KRR1, ENSG00000250061, ENSG00000272710, XKR9, IL12A-AS1, FBXO8, STXBP5, PIK3AP1, ENSG00000279120, AL031432.3, H1-4, PGS1, GLI1, ENSG00000255128, TRIOBP, LEP, ENSG00000260776,
TMEM177, KRTCAP3, PODNL1, WDR59, ENSG00000279459, MYCBP2, OSMR, YBX2, MOB4, NEAT1, SLC6A8, ZNF410, AC005696.1, OSCP1, NFAT5, HUS1B, COPB1, PPP1R13L, SSRP1, PTBP2, RAP1GAP2, HSPA2, ENSG00000255182, TMEM123, KCNK10,
SRBD1, TOB1-AS1, ENSG00000279075, PTCH2, MGP, ENSG00000218027, CKMT2-AS1, ENSG00000280160, SPAG8, NXPH4, LINC00705, AL162258.2, HCG4P8, ZPBP2, LINC01972, LINC01116, GBE1, UBXN10, ENSG00000181741, IFNL1, UNC5C, USHBP1, TMPRSS6, ZNF518B, CCDC169,
ENSG00000259066, ENSG00000279174, BDNF-AS, TMEM147, LONRF3, FCSK, POLR2K, H3C10, ETNK1-DT, PSMB8-AS1, RAD51C, SEC24B-AS1, LINC00682, FOXP4, ZIK1, ENSG00000224963, AC068473.5, AL589765.4, DSTYK, ASF1A, ZRANB2, MIR6825, PLA2G4E-AS1, GATAD2A, ATOSB,
TMEM60, MIR548AK, FNDC10, RAC1, HIF1A-AS3, WDR7, TP53I3, CFAP97, NDUFB4P2, C2CD2L, ALDH1B1, MON2, MYO1D, ENSG00000255949, TOMM40L, ENSG00000257545, MIR1294, AL158835.2, SDC3, MT-TQ, THPO, SNORD27, SLFN12L, ZMYND10, ENSG00000253698,
AGL, TIMM13, ZNF2, ENSG00000252410, ZNF701, ENSG00000249898, ENSG00000258650, PAIP2, LZIC, MORN5, ENSG00000254367, TTC29, SPNS2, AL391262.1, ENSG00000260526, ENSG00000269469, MTMR14, UBE2I, FIGN, OSR1, INSR, UCKL1-AS1, ENSG00000244879, AL356740.3, ACOX1,
G3BP2, ATP5F1C, AL390866.1, HOOK3, NANS, TREX2, UBE2Q2, ENSG00000273674, ENSG00000215452, AC104118.1, TMEM256, GUCY1A2, TUT4, BACC1, GNAT1, THSD1, ENSG00000282502, DCDC2C, LINC00685, CEP63, ZNF461, ARL5C, SLFN11, CRIP2, NOS1,
TRIP4, ZNF428, ENSG00000248641, RP1L1, EPS8L2, KCTD14, RPAP3, NDFIP2-AS1, KLKP1, ARMH1, HLA-DPB1, ENSG00000234535, C11orf98, ATF4, SLC18B1, CT55, ZSWIM9, UBA6-DT, DNAJA1, C16orf54, LYSET, VAT1, CCDC116, HTT, AC007384.1,
ZNF431, RCN1, CIAO3, CCDC122, IKBKG, EME1, COQ9, MMP11, RANBP3-DT, NME1-NME2, RBM23, AC009630.3, MFN1, ADCYAP1R1, NR2F2, AC027682.5, MIR3154, ADAMTS16, RN7SKP91, PHIP, IFITM10, TMEM72-AS1, KIF3A, PICK1, NAT14,
CENPT, RNU5A-1, PRKG2, LINC00163, CRK, SNORA11B, ENSG00000234838, AC074135.2, CARHSP1-DT, GNRHR2, ENSG00000236168, ENSG00000261226, DEDD, SPATS2, ENSG00000280216, KANSL3, MAP2K7, TP73, AC004471.1, CMYA5, TESK2, FHIP1A-DT, AC006116.9, CYB5R1, OPTN,
LYPD5, AFG3L2, ENSG00000203321, LOC339685, DHX40, ENSG00000226864, CDH16, NSUN6, AL512380.2, AC099811.4, KPNA1, ACD, TMEM51-AS1, NAE1, SH3BP5, RNU6-832P, TTC24, SYCE3, RRP36, PTHLH, PNN, RPL7P4, OLFM2, AC010327.5, AC118755.2,
LINC02579, RAB7A, PIM1, TMEM232, LZTS2, IMMT, ENSG00000231210, AL713851.2, SLC11A2, C5orf47, UEVLD, ENSG00000272894, AL592161.1, ENSG00000260475, MYO5A, ITPR3, WSCD2, LOC93429, INO80E, ZBBX, KLC3, GLS2, LCMT1-AS1, ENSG00000234538, PMS2P7,
SNORD18A, MIR137HG, IFNLR1, ZNF593, ENSG00000257599, KCNC3, MINPP1, CCDC66, AC107952.2, MIR4262, HLA-B, ENSG00000166848, OBSCN, MSC, OR7E38P, RPL7P18, PLEKHG2, BAG5, ZDHHC3, ENSG00000229830, RCOR2, MT-TL2, RPS21-DT, GNB3, ARHGAP29,
LRRC32, TEKT3, ENPP5, DDX11-AS1, BACH2, AC007923.1, TAF4, SLC33A2, LPAR1, ERMARD, ENSG00000234928, PLEKHN1, ENSG00000237728, MKNK1, TOB1, KNSTRN, PLPPR4, SRP54, PAXBP1-AS1, MLH1, CHMP2B, ENSG00000251015, IL12RB1, ADK, D2HGDH,
GTF2H1, INHBA, ENSG00000256500, GABARAPL2, TIMM17B, ADAT1, LINC00628, DCK, MIR3613, CSNK1E, NPDC1, ENSG00000271949, ENSG00000228201, ZBTB38, AC010980.1, PDXDC1, DAPK3, CCNG2, AC120042.1, SPTA1, TRBJ2-7, EPN3, AP000474.1, LYZL6, CETN1,
ENSG00000272057, AMFR, TBC1D30, ENSG00000224205, DUS4L, NALF2, LOC127814295, RAP2C, PLEKHA2, FBXO21, ENSG00000196605, C1orf198, VHLL, AC005606.2, EXOSC8, TSKU, SDC1, PYCR3, CES4A, LINC02777, RGS12, IGFBP2, BCAP31, DACT3-AS1, EXOSC9,
SLC12A2-DT, PRAMEF31P, ZNF326, OTUB1, KRT31, RUSC1, C1orf216, LCORL, MXD4, YIPF2, ZNF594, LYPLA2, FGF19, ENSG00000282975, RFNG, RIC8B, MIR625, PRX, AGBL5, CEP83, OR5G1P, KLRK1, BMAL1, ADCK2, ENSG00000205622,
MMP16, DRC4, LBR, OVOS2P, GMFB, MOSPD3, AC105415.1, SNORD43, ENSG00000273007, BBX, NIP7, BEX4, LOC100289230, ENSG00000241456, ENSG00000241572, ITPRIPL2, LSM6, POMGNT1, ENSG00000198106, KIAA1328, ENSG00000249740, ENSG00000259589, IRF2-DT, TMEM62, IPO9,
EEF1A2, ATG5, LINC01381, SAMTOR, MSH2-OT1, AC013403.2, AC108449.1, DEAF1, ENSG00000229220, NARS2, FAM111A, KRAS, ATG4B, AL137802.2, TSPAN10, DNM1P46, MIR1293, RNU5E-4P, PKNOX2-DT, ANKRD62P1, ENSG00000229388, SNORA51, LOC101928087, VASH2, AL645939.4,
HSPA1L, ZEB1-AS1, MIGA1, MRPS18B, AL121578.3, AC008635.1, OAF, CFAP144, KIFC2, SUCLG2, PABIR3, CT62, RPL4, ENSG00000213888, ADPRM, HPCAL1, ENSG00000280098, AC104564.2, SURF1, USP54, AP001094.1, RNF122, WRAP53, ENSG00000261595, ENSG00000233225,
LINC00618, TAF9, FUZ, TEX38, DPH6, PPP4R1, DUSP28, ZFP82, RNA5SP358, RCSD1, NECAP2, ZNF384, NPLOC4, UBA52, MAFK, CES2, AC144831.1, HARS1, GADD45A, BCL6B, SAFB, ENSG00000262660, CENPO, MIR3199-2, CHCHD4,
RAB3IP, COL9A2, CSK, KIAA1217, HTATIP2, PRDM16-DT, GGTA1, TMEM50B, ENSG00000264187, TRAF2, NAPEPLD, NBEAL2, SVIL-AS1, CDKL5, MTSS1, FCHSD2, IL13, AL732314.6, BBS9, AC073476.4, ENSG00000224086, AC012511.1, MCM3AP-AS1, EZH2, PER3,
PABIR2, PPP1R3C, GPRC5B, ENSG00000253711, CARD8-AS1, ENSG00000213189, PBX2, ENSG00000280530, RPS24, AC010907.1, LYAR, RPS23, CKAP5, OR4C12, RNU6-1, ENSG00000276722, EN1, GARIN1B, AL139241.1, STX6, AL357033.1, FNDC3A, AMN, ZSCAN18, NFATC2,
CFAP157, RIMOC1, KCNK9, MCTP1, ENSG00000278013, ENSG00000263307, RAB12, GSG1L, RPL19P9, SLC5A10, AATF, ENSG00000248764, RNA5SP52, ERICH1, ENSG00000259357, PGM2, NAV2-AS5, IL5RA, ENSG00000177173, ENSG00000270024, AC022509.3, ENSG00000276105, GPS1, ROMO1, ENSG00000263627,
RYR1, TRAPPC6B, H2AC14, MBD4, ENSG00000277306, EPS8, SHANK2, MORC1, LRRC37A3, EN2-DT, NPFF, SLFN5, RAB40B, GFER, MOCS2, HSD17B12, SHC4, ZNF790-AS1, FANCL, POLG2, UNC80, FLRT2-AS1, ZNF608, GMDS-DT, TACR1,
NR2C1, ANKRD46, CENPP, TMEM268, AC243571.2, RTN4RL1-AS1, ENSG00000279069, LACTB2-AS1, TRIM59, ENSG00000237127, SLC4A8-AS1, PLAC8, CRYM, PHC1, ENSG00000279713, ZNF805, ENSG00000272762, RPL31P23, SELENOF, AC027031.2, LRIG3, KDM3A, PORCN-DT, ABCG1, SYS1,
AC007834.1, CDC42, AP003351.1, TMBIM6, MMP24OS, ENSG00000274481, NAMPT-AS1, ENSG00000269859, PRDX6, COA8, ENSG00000249540, PKNOX1, ATXN7L3, AL583722.1, HOXC13-AS, AC009108.2, ABCC2, TAGAP-AS1, ZNF415, MUC5AC, INPPL1, ENSG00000257319, MRPL30, SEPHS2, ENSG00000205971,
AL928921.1, ENSG00000224322, ENSG00000279863, ZNF25-DT, PIGO-AS1, NME9, COPA, VSTM2B, NDST1, KIF5B, LOC105371574, FNIP2, OSTF1, DPYSL3, TIMP2, BCAS3, TAS1R1, ENSG00000272721, TXNDC17, ENSG00000262001, AGPAT4, ENSG00000265008, DLD, PIWIL4-AS1, TTI2,
CASP2, SCN3A, ATP6V1A, SLC39A14, PIGB, BOLA1, FN3KRP, CCDC171, ENSG00000259053, PISD, FASN, SNHG3, EBF3, POPDC1, GKAP1, TATDN3, LDHA, ENSG00000228702, GARRE1, ENSG00000255606, CDC20B, SKIDA1, DIPK2A, MDM2, OGFOD3,
IFIT2, AC026458.2, SRRM4-AS1, PKD1L1, TMEM89, CR559946.1, SLC25A22, TTC23-AS1, C1D, ENSG00000137843, SH2D6, VPS13B-DT, ENSG00000238164, GBP1P1, PRKAR2A-AS1, IGSF8, TMEM51, ENSG00000230098, UBR2, PRAME-AS, IK, PHRF1, GEN1, OBSL1, CD302,
ALS2CL, FBXO34-AS1, HAGHL, ARMC1, DARS1, ZNF8-DT, CELSR1, ENSG00000264443, FRAT1, ENSG00000236008, ACOX3, RPL21P109, GPANK1, NNT, LRP8, ZPBP, SH2D5, MESP1, ENSG00000225675, MACIR, ANKRD13D, PRKD2, RPL13A, C5orf24, RPS6KA5,
COPS5, GRP, SLC38A9, IDS, NRG1, RIBC2, CCDC144CP, PCBD2, RPL14, MATCAP1, MIR9-1HG, GUK1, PRR29, ENSG00000272192, NUDT19, MAFG-AS1, SPAG1, THOC5, A1BG, FMN2, SPRYD3, RPAP1, ELOVL2, SERPINB1, OSGEP,
RAP1GDS1, RIMS2, MTHFD2L, SH3GL3, FBN2, SIRT6, PSME2P3, ATP2A1-AS1, PSMA5, EXOSC10, BSN-DT, TFAP2E-AS1, L1CAM, PAX9, LOC100419928, ENSG00000282527, SEMA3G, SLC12A9, C19orf38, ENSG00000260233, ANKS1B, ENSG00000271269, CCNJL, BRD4, ENSG00000240006,
KLF11, AL691403.2, MYH7B, LIN52, BOLA3-DT, PER1, PIDD1, AL096677.2, RNF114, ANKLE1, GEMIN6, AC087752.3, RBX1, RGPD8, UGP2, TNRC6C, ASXL2, ZNF605, BTBD9, MINDY3, LEF1-AS1, EFEMP2, FAM86FP, ZNF516-DT, CCNO,
PPP2R5B, LOC100996437, ENSG00000267144, ENSG00000176700, ENSG00000196951, ENSG00000226822, MXI1, DYNC1LI1, CFAP410, SNORD54, FAM193A, TNRC18, FHAD1-AS1, ENSG00000258999, SNHG1, SLC25A30, EEF1E1, IDH3B, AP003071.3, SIKE1, WFS1, STAC, AL121992.2, UBE2V1P4, CS,
WNT3, AKAP3, CENPU, GOLGA3, ECRG4, ENSG00000141858, LINC00926, CLDN6, SQLE, ENTPD8, FAM171A1, ABITRAM, ENSG00000257830, PLSCR3, ARHGEF37, FKBP8, BTBD6, MARK2, ENSG00000280161, ADAMTS7, RCN3, ADA2, PPP1R14A, NFAM1, STX12,
RNA5SP418, GNAS, PGBD4, AL109614.1, PNMT, ENSG00000225905, SKA2, NEURL3, IGLV3-16, YAP1, HS1BP3, WSCD1, ACOT9, AL691459.1, TLE1, ENSG00000272502, HDLBP, QTGAL, SHD, AL592464.2, SLC52A3, TRIM31, ACSF2, AC015795.1, LINC01656,
ZNF75A, TRABD2B, SUMO3, RNA5SP45, PPDPF, DEPDC4, ENSG00000261588, RNU6-993P, TMEM163, MED11, FMR1-AS1, CD81, RB1-DT, NABP1, TMEM8B, FEM1A, GABRA2, CSNK1G2, ENSG00000280571, MRPL20, RNA5SP115, MOCS1, AC007663.3, INPP5A, PSG4,
UPF2, ERMAP, ATP23, ENSG00000255539, EPB42, ENSG00000263917, TUBB4B, MPDZ, TRAPPC2L, LINC00606, SLC25A36P1, ENSG00000267303, MIR181D, ADAP1, LINC02395, CCND2, DACH2, HSD11B1-AS1, LRG1, XRN1, METTL15, NOS1AP, SOX12, PHYHD1, RBM17,
DOCK4, ENSG00000257800, Z93241.1, ENSG00000226954, TMEM14B, ENSG00000267618, MED18, PRAMENP, CABLES1, RABGEF1, MYBBP1A, IKZF5, ENSG00000214289, LOC100422519, ZBED4, AP005329.3, PDX1, ENSG00000182257, CADPS, EDARADD, ITGB7, MSLN, RAB3GAP2, LINC00336, LINC01922,
BRINP3, AL355102.3, UQCRC2, ENSG00000260007, MIR4470, KHNYN, ENSG00000230039, EIF2B4, SPEN-AS1, MEX3D, AC254633.1, TMC6, UBTD2, ACAA1, PGR, GMEB1, ENSG00000278773, PPAN, IGHG1, FASTKD5, CECR3, OR8G2P, NPHP3, PPFIBP2, CCT6A,
ADORA2A, MCM3AP, ENSG00000258748, ENSG00000273015, AC064836.3, ARV1, ENSG00000235090, ADNP-AS1, STX8, IGF2BP2, TWSG1-DT, CALCA, hsa-mir-423, EXOSC4, RAD21L1, SMARCA2, ENSG00000227141, STARD7, ABCA4, FAABTP, FAM162A, AL137027.1, DSC2, TMEM79, ENSG00000234042,
ARL2BP, AP001363.2, SEC22A, SKIC8, BUB1B, ENSG00000269403, AL365295.1, PKIB, RAD23B, AC090587.2, GNG3, ZSWIM8, FCHSD1, PLPPR2, LINC02987, ENSG00000233656, EHMT1, NDUFAF8, UQCRHL, ACADSB, PIERCE2, TBKBP1, FUCA2, KIF22, MIR6720,
NTAQ1, AC092295.1, PKNOX2-AS1, TNNC2, GTF2H4, MCTP2, RTBDN-AS1, PITX1, CALHM4, ENSG00000226767, ANXA4, ODR4, LOC107986837, UAP1L1, AC125494.1, MRPS33, C8orf76, AL139246.5, AARD, AP007216.2, RNF6, PSMC3, FOXD3, LRP12, SEMA4B,
TIPE1, AC007405.2, NT5DC1, KIF11, ENSG00000278050, PKP2, HEY1, PCM1, WBP2, MIR425, G6PD, TEX22, ENSG00000224680, CDK4, AMN1-AS1, TAF10, MCM8-AS1, FIRRM, APTX, LTV1, RAB11FIP1, RACK1, ENSG00000261423, ZNF382, ENSG00000246323,
DNAJC25-GNG10, PTPN23-DT, DPPA4, ZNF611, AC090227.3, KIRREL2, SDHAP3, TMEM263, ELAVL3, ENSG00000279609, TRIML2, MICOS13, ENSG00000176222, GPHRA, IDUA, ZC3HAV1, ENSG00000259685, ENSG00000229511, PIANP, ATP4A, RUBCNL, ENTPD7, AC025262.1, ZBTB34, GLIPR2,
ZNF91, VDR, TOP1MT, PREX1, SNORD48, AC006449.1, ENSG00000279613, ENSG00000267168, TMPO, GZMK, MNAT1, GTF2B, ENSG00000270917, NUPR2, EXOSC2, RSPO2, ENSG00000144785, DUSP2, ABCC6, AP001063.1, RBM28, MT-TL1, MORF4L1, LCDR, VEGFB,
ENSG00000279879, ZFP90, STMN3, ENSG00000159216, CPT1B, UQCC5, SLC16A1, MCM6, FUOM, LOC100420205, MRM1, ENSG00000281808, FBXW7, A2M-AS1, MVK, AL445685.1, RPS8, STAG1-DT, TENT5B, LOC105372253, ZNF230-DT, TK2, TM9SF1, RAB5C, MFN2,
LYPD2, RCC1, ZNF530, ENSG00000225806, PSME3, FGF2, RABEPK, LOC102723566, AL606491.1, PCBP1, C6orf120, ATL2, AC012485.1, BLOC1S3, RPL31, TRBV5-6, LHX4, EREG, AL355490.2, LINC02068, LINC02753, ZSWIM2, AC069213.1, ENSG00000229931, AP001363.1,
ZFP91, SUSD6, NR4A2, ENSG00000214812, MLYCD, C1orf87, ENSG00000280016, NEUROG2-AS1, ENSG00000228404, SUSD5, MKS1, ENSG00000173366, WFDC2, CFAP73, AC004839.2, ENSG00000278404, ENSG00000182230, HNRNPA3, ZNF528, THBS1, FSIP2, ENSG00000215802, DRC10, HIP1R, HAUS5,
ENSG00000225585, ENSG00000233885, LINC02593, IGLV6-57, DPY19L4, SLC12A5-AS1, ERCC8, RUFY2, FAM131B-AS2, PELI3, KHDC4, HAL, NDUFC1, TRIM44, AC034206.1, ENSG00000105889, HNRNPF, LOC105371240, WDR35, SLC41A2, SMIM7, DYRK2, STK4-DT, LEMD3, DCBLD2,
NTRK3, POTEH, SPRY1, TOP3A, LBX1, HOXA3, ENSG00000244065, AL662884.1, NDUFA9, CAPNS1, ABL1, SRRT, SNORD58A, MIR4308, TTC7B, AP001160.4, SUGT1, SOX13, ZNF44, NMRAL1, IL11, PTPN23, PLPPR3, RAB33B, CD59,
AP007216.1, P4HB, PROSER2, RCAN3, NKX2-6, CPT1C, STARD6, ENSG00000282827, CDH23, ENSG00000236963, ENSG00000145075, ZFP1, CYP4F11, ECEL1P2, ENSG00000225205, DNAJC2, GIGYF1, MIR661, ENSG00000270532, BMP7, BID, TRIT1, CNTNAP2, ENSG00000179277, PLCL2,
NREP-AS1, RPSAP2, TRMT10A, TUBB, ARHGEF7, KAZALD1, NDST2, AC100788.1, SCLY, ENSG00000255088, CENPX, SNORA74A, CHST11, MIA2, AC027277.2, TTC12-DT, TM2D2, METTL2B, CD24, BTNL8, RNA5SP257, SCART1, ZCCHC7, LINC02453, ZCCHC4,
NT5C3A, ZNF316, SYT12, AC242426.3, SH3KBP1, AQP4, ENSG00000277553, AK5, ENSG00000280916, UBASH3B, MAP1LC3B, NFKBIB, TSPAN33, HAND2-AS1, CDIP1, ATP5MC1, MT-ATP8, DLGAP2, PPIL4, PRIM1, RBM34, ENSG00000196741, GCC2, IL15RA, HAGLR,
GPATCH8, SP1, ENSG00000213539, SLC25A14, ENSG00000272869, ZNF18, ANXA13, DPH6-DT, AL158211.3, ANK3, NCAPH, RAB11B-AS1, RGS6, TTBK1, FBXO6, LENG8, LINC02356, SERPINB8, AC015631.1, ENSG00000213386, MSRB3, SLC15A1, AMBP, ST7-OT4, SWT1,
EME2, TMBIM1, NCBP2, OGG1, PITX3, MT-TM, CDK14, CELF1, HIPK3, NEURL1, MIR6855, JMJD1C, PDE4C, CRAMP1, FAM229B, LINC01089, PHLDB1, AC092171.4, FABP5P6, ANKRD54, ACTN1-DT, SLC15A4, ST8SIA4, RIDA, OIP5,
PTMA, RN7SL362P, RFX1, RNF216, TRMU, LOC124903750, RRP12, ACP2, ENSG00000231304, ENSG00000227799, SLC30A1, ST7-AS2, ENSG00000281273, SNORD25, COL4A2, HTRA2, NDUFB5, SCN9A, DISC1, DNAAF3, AC120024.1, ENSG00000187762, LOC389602, RNA5SP451, PRDM4,
ENSG00000250517, MT-TY, GNL1, DTX1, CHAMP1, SUGT1P4-STRA6LP-CCDC180, ZFP69, BHMT2, RHOBTB2-AS1, AC090115.1, ECM1, MALSU1, RDH14, ERP29, CSE1L-DT, CLHC1, DENND5B-AS1, ENSG00000228616, TAGLN2, ABHD1, SLC35E2B, LATS1, ENSG00000279840, N4BP2, PALM2,
HS3ST1, TRAPPC1, PHC2, SRP14-DT, FAM219B, CADM1, LY6G5B, DPH3, AC091564.2, GINS4, DDC, PAPSS1, FAM110C, AC006483.2, NOL4L-AS1, MMP15, CLDND1, FAM228A, ZNF529, ARSD, SNORD101, SPINK2, ZNF736, GAREM1, SLC35F3,
PYGO2, RPS27AP11, SEL1L3, AIRIM, EXO5, RPS26P4, A2M, SPACA6, SMG1P3, AL138831.2, RNU6-476P, TMED5, SIRPB2, MAP3K4-AS1, RNA5S12, RHCE, Z94721.1, PRTG, FAM185A, KASH5, ENSG00000139323, LINC00471, AAAS, SMTNL2, ACOX2,
CLK3, MAPK1IP1L, RASGRF2, EPHX3, AC105046.1, TMEM201, REEP4, ALOX5, MTX1, ENSG00000226853, SMAD2, UNG, AKIRIN1, UNC45B, AC084125.1, SRSF1, CCDC110, THEM4, IRGM, MIR210HG, PPP3CC, VPS26B, TFAP4, HRH3, POLH,
DUBR, SLC27A5, GABARAPL1, RPL13AP18, ZNF692-DT, AVPR1B-DT, ZBED5-AS1, DPH2, ENTPD4, ITPKA, QTMAN-AS1, MUSK, MGAT4C, PLAA, PRPF40A, ZNF133, NFE2L2, AP002433.1, GNAL, CAST, HAUS5-DT, PPP1R35-AS1, ZNF345, HDAC10, ENSG00000217862,
MIR616, LINC03014, DNTTIP2, ARHGEF10, RHNO1, DYNC1LI2-DT, ENSG00000215493, GNB4, SMURF1, OR2F1, ENSG00000270982, USP14, BSG, FBRS, ENSG00000280414, ENSG00000235945, ZFP36L2, ALKBH5, SMYD3, CAB39, KLHL27, NUP107, PEBP4, RNU6-7, CAT,
FAM13A, SLC29A2, ENSG00000240995, LRRC8E, MKNK2, GPATCH2L, KRT10-AS1, TOMM40, AC243547.2, ENSG00000213344, GLRX2, RASAL3, HOXC10, LINC00494, ENSG00000223831, C11orf91, ENSG00000230964, ENSG00000271235, VWA2, AC012615.1, C6orf62, TRPV2, PPME1, SHARPIN, EEF1AKMT3,
LINC01833, ALOX15, RNF135, PTPN5, CFAP300, ENSG00000280121, AL354919.2, MPV17, GPSM1, MFSD11, ENSG00000229334, AP000777.1, EXT2, ZNF473, SERPINH1, AP000879.1, RIOK2, ZNF223, NUP43, PTPN12, ENSG00000228274, GPC1-AS1, TNS2-AS1, AFAP1L1, ECHDC1,
RESF1, C1orf94, SLC30A2, AC233992.3, RAPGEF5, BCL2L1, LMNB1, RPS15AP19, ENSG00000283196, LINC01523, PACS1, AL139099.4, H1-0, UMODL1, MGME1, GJA3, MIR454, ENSG00000260101, NDUFV1, FAM89A, PDAP1, ENSG00000231536, PTRH1, C10orf88B, RPL35,
ABR, ARHGAP26, ENSG00000226803, PELP1-DT, QSER1, SIRT3, ZC3H8, RELB, LSM14A, NOP9, PLCG1-AS1, HAPLN1, GFOD3P, AC018529.1, MRPL50, C3orf18, C6orf89, ZFTRAF1, AL136141.1, SALL1, SLC27A1, TTLL7, ENSG00000261202, PPM1B, VWA5B2,
ENSG00000215909, RUFY3, ENSG00000182347, RXRA, C17orf58, MIR924, ENSG00000266312, NDUFAF3, ZMYM5, ENSG00000235238, LINC02569, ENSG00000226819, NAGPA-AS1, ITGB3, GXYLT1, NOTUM, AL136131.3, FBL, THBS4, NDC80, CEMIP, CINP, KBTBD6-DT, ITGA3, ACIN1,
NANOS3, ACCS, ZNF26, ENSG00000260899, AC002310.4, IL36R, KNCN, MIR6892, SPESP1, HAT1, GEMIN7, SSR3, ZNF575, NOL10, RNF175, TSLIG3C, HIRIP3, PAF1, PPP1R16A, GLS, ARHGAP12, XRCC6, PLEKHH1, ERC2, GRIN3B,
XRCC4, AP5M1, ENSG00000176183, ITIH5, INTS4P1, USP33, BCL7B, ZMAT5, PDCD6IP, PSMB8, SMCHD1, GFAP, RSAD1, APRT, CIMIP4, PSMB10, AL109811.1, FAM135A-AS1, EIF4EBP1, NAIF1, ENSG00000262583, WNT7A, RPS4XP16, CDC42BPB, CHMP5,
PITPNM3, POC1A, SLC35D3, SPRING1, SYT5, FAM151B-DT, DGKE, ENSG00000268173, ZMYM1, TMEM185A, HMOX1, PAXBP1, PPIH, RLIG1, SS18L2, TBX5, FEV, IGFBP5, ENSG00000279845, SLC31A1, CRELD1, SETD6, FARSA-AS1, SMIM29-AS1, KATNIP,
AP1AR, NR1H3, CYP51A1, TRPM3, PAQR8, TMEM131L, AKAP5, VN1R12P, BMF, ENSG00000231466, EIF3D, ENSG00000283354, PSIP1, AC007663.4, SRSF8, ENSG00000235181, ZNF709, COMT, ANKRD53, RIMBP2, ENSG00000273472, CFAP20DC, TSNAX-DT, LINC02175, UNC5A,
AGAP3, RANP9, TFRC, POMK, SLC39A12, IARS1, POLE2, TPT1, NCAPD2, OR7E14P, MYO1B-AS1, MSRB1, TET3, ALDH4A1, ENSG00000280295, ESPL1, SMIM10L1, AC015813.1, RAB2A, ENSG00000267245, ZNF596, ZFHX3-AS1, ENSG00000267142, DBT, RTCA,
ATF7IP2, LINC00305, TMEM140, MAGOHB, CCDC102B, LRRC73, MIR142HG, ENSG00000248668, ENSG00000215512, BET1L, RPL28, AC139887.1, PQBP1, C16orf86, ZFYVE27, RAB9BP1, ENSG00000265614, OGFR-AS1, ENSG00000235084, PRXL2C, ETFRF1, NFE2, CYTH2, GRSF1, WDR70,
PARP6, RASSF1-AS1, ZNF683, PLIN1, ATXN2, PI4KA, RNU2-32P, LINC00839, GRHL1, GATA6-AS1, CRISPLD2, GPR158-AS1, ELOF1, RRN3P4, ANP32A, GPX4, AC004672.2, CD7, SFPQ, ADCY6-DT, CLPTM1L, SEC14L1, VPS35, GAK, NCBP2-AS1,
TMCO4, PTPRR, DAG1, TRIM46, SCAMP5, ZNF236, ENSG00000259251, TMEM35B, AC134349.1, LRIG2-DT, UBP1, ENSG00000260658, DYNLT1, TRIM3, HIBCH, PLCH2, HEMK1, KIF18B, ODAD1, TMEM260, ENSG00000266943, ATN1, ILF3-DT, PDK3, ZNF623,
ACTR1A, GAPDHP26, GMEB2, ZFP64, SLC6A4, LINC02846, MBD6, PXDN, ESYT2, GPATCH11, PSRC1, RBMXL2, SLC7A2, RBMXL1, LY6G6F-LY6G6D, MLF2, ENSG00000277072, ACSM3, MIER2, ZNF700, ANXA7, ENSG00000271378, AC012531.1, LMAN1, MICOS10,
CHTOP, SFTA3, SPAG7, CCDC183-AS1, C19orf67, BMS1P4, RELT, BICRA, ARFGEF1-DT, KMT2E, MAGOH, ENSG00000249367, GOLPH3, ENSG00000272274, RAB37, ACACB, MIDEAS, ZNF627, ZNF799, TMEM70, NOP58, STRIP1, CUL9, MIR3127, GLYCTK,
MRAS, MIR184, ENSG00000228043, SAMD14, STIL, IL16, TGFBR3, UBL3, GATA4, ENSG00000256407, PROSER1, ENSG00000272888, ZNF687, DCST1, TNNI3K, ENSG00000229836, CEP83-DT, ENSG00000277524, SNX14, GRK1, AC026495.1, DALRD3, AC068870.1, LINC01582, SIRAL2,
ID4, NLRP6, LOC124903670, PPHLN1, CXCL14, ZNF770, RAB26, MBIP, MIR146B, CDC42SE2, ERP44, TUBB8P4, AC009088.2, SPHK2, SDHAF4, SERTAD3, AC138512.1, RPF2P1, SCO1, BEND3, STARD13, GPR199P, SHFL, SEC16A, CROCC,
PLK3, MFSD2A, INSIG1, BICDL2, ESRRB, ARHGEF4-AS1, ZNF584, AP001476.1, AC011481.1, ENSG00000151327, NDUFB1, ENTPD3-AS1, ADGRB1, APC2, DTWD1, AANAT, PAOX, REC8, CANX, CMC1, AP4B1, LRRC43, AC011824.4, TRAP1, DNAJC19,
TSR3, TNFSF11, SSR4, RNU4-2, BRINP2, KIF25, IDI1, KCNB1, ROCK1P1, RNU6-1039P, CTDP1, SELENOOLP, USP8, LINC01692, CHST12, MX1, RPL37A, DNAJA4-DT, RANBP3, PIAS4, MYO1B, ORC2, MAPKAPK2, CYP1A1, CSPP1,
RPLP2P4, ENSG00000256843, CTDNEP1, ENSG00000243939, AP002336.2, UQCR11, ENSG00000273179, ENSG00000230155, AC008764.7, SLC39A1, QTRT2, COMP, ENSG00000261427, ENSG00000170919, ACADM, ASB1, ENSG00000218213, TUBE1, CYB5B, SGMS1, ZNF460-AS1, ZFP91P1, AC020913.2, PGPEP1, MCM8,
FBXO22, MICOS10-DT, SNORA78, ECI2-DT, ENSG00000271880, RNF220, TACC1, SPRY2, C17orf114, PPP1R18, IDNK, TBC1D24, ECD, POLR3D, TM2D1, LCMT1, ARHGAP23, AC254629.1, PPARG, METTL3, FNDC3B, MSLNL, LINC02241, TSLP, SGPL1,
RNLS, PDXP-DT, QRICH1, XPNPEP1, F2RL3, TYK2, RNU6-1104P, FAM89B, ENSG00000230185, RENBP, C19orf12, TBXA2R, AHI1-DT, LINC02561, ENSG00000232504, ZNF717, ENSG00000224858, ENSG00000224337, IDH1, B3GALNT1, ESR1, AC079610.1, PIGF, PCSK6, WDR3,
SPTBN1, STIM2, ENSG00000224888, TBC1D20, AC016831.1, DPH7, TBX3, RBM12B, ENSG00000213770, AK1, CCDC30, TTLL5, ARL2, TTF1, CUTALP, SHANK2-AS3, KREMEN2, PPP1R36, DRG1, ELN, HDAC1, ENSG00000274310, IFT25, COL23A1, C7orf57,
BRWD1, RNA5SP146, TOX3, ENSG00000237863, CATSPER4, GPN1, ATP6V1G1P5, PGAP1, TRPV6, SLC35F5, ATMIN, DBP, ZNF440, ENSG00000280380, IGFBP3, VPS33B, SAR1B, KRT8, ACTR1B, MTMR9LP, NFE4, AC009522.1, PDP1, PGAM5, PRAM1,
DENND2B, UPF3A, SORCS1, CA3, GATA2, SPPL2B, SS18, MIR200B, GMNN, SEMA3F-AS1, SNX5, LOC100131348, SMIM13, COMMD6, SLC2A8, MAP1LC3B2, PAN3, TUSC2, LUZP1, SACK1A-AS1, TMEM167B-DT, GGA1, NPAS1, AC139530.1, AC007099.2,
HOXD4, ENSG00000273596, MIR219A2HG, ZNF331, DCTD, DHH, C9orf72, MIR4733, TXNDC12, GRAMD1A, OLFML2B, LOC100421257, FAS, NOL8, H2BC18, LRRC37A7P, SPNS3, ROGDI, QSOX1, CERT1, LAMB2, ENSG00000270136, ENSG00000260411, COX11, AP003559.1
